# carbohydrate utilization

Organism: Candida tropicalis MYA-3404
Source: Gene Ontology annotations
Aspect: biological process
Evidence codes: IEA electronic annotation

A series of processes that forms an integrated mechanism by which a cell or an organism detects the depletion of primary carbohydrate sources,usually glucose, and then activates genes to scavenge the last traces of the primary carbohydrate source and to transport and metabolize alternate carbohydrate sources. The utilization process begins when the cell or organism detects carbohydrate levels, includes the activation of genes whose products detect, transport or metabolize carbohydrates, and ends when the carbohydrate is incorporated into the cell or organism's metabolism.

Genes annotated directly (1):
- TPS2 (trehalose-phosphatase): acts upstream of or within, IEA

Identifier: GO:0009758
Parent terms: is a response to nutrient levels
